microRNA set: OLFML2A
Species: Homo sapiens
Database: miEAA, miRTarBase mature

microRNAs (67):
hsa-miR-1273c, hsa-miR-1291, hsa-miR-132-3p, hsa-miR-1321, hsa-miR-1323, hsa-miR-146a-5p, hsa-miR-146b-3p, hsa-miR-1827, hsa-miR-1915-3p, hsa-miR-193a-5p, hsa-miR-208a-5p, hsa-miR-208b-5p, hsa-miR-212-3p, hsa-miR-214-5p, hsa-miR-2355-3p, hsa-miR-30a-3p, hsa-miR-30d-3p, hsa-miR-30e-3p, hsa-miR-3145-5p, hsa-miR-320e, hsa-miR-335-5p, hsa-miR-3655, hsa-miR-3909, hsa-miR-3918, hsa-miR-3929,
hsa-miR-4252, hsa-miR-4433a-3p, hsa-miR-4478, hsa-miR-4486, hsa-miR-4649-3p, hsa-miR-4649-5p, hsa-miR-4666b, hsa-miR-4695-5p, hsa-miR-4709-5p, hsa-miR-4722-5p, hsa-miR-4739, hsa-miR-4756-5p, hsa-miR-4768-3p, hsa-miR-4793-3p, hsa-miR-486-3p, hsa-miR-508-5p, hsa-miR-548o-3p, hsa-miR-548p, hsa-miR-622, hsa-miR-6512-3p, hsa-miR-6514-3p, hsa-miR-661, hsa-miR-665, hsa-miR-6720-5p, hsa-miR-6729-5p,
hsa-miR-676-3p, hsa-miR-6764-5p, hsa-miR-6775-3p, hsa-miR-6798-5p, hsa-miR-6805-5p, hsa-miR-6808-5p, hsa-miR-6811-3p, hsa-miR-6847-3p, hsa-miR-6849-3p, hsa-miR-6852-3p, hsa-miR-6893-5p, hsa-miR-7160-3p, hsa-miR-7160-5p, hsa-miR-766-3p, hsa-miR-7703, hsa-miR-939-3p, hsa-miR-940
